Clostridioides difficile 630: curated Gene Ontology annotations
Source: UniProt-GOA
Evidence codes: EXP inferred from experiment; IDA direct assay; IMP mutant phenotype; IPI physical interaction; ISA sequence alignment; ISS sequence or structural similarity

3-dehydroquinate dehydratase activity (molecular function, GO:0003855)
- aroD (3-dehydroquinate dehydratase): enables, IDA PMID:21087925

4-hydroxyphenylacetate decarboxylase activity (molecular function, GO:0043722)
- hpdC (4-hydroxyphenylacetate decarboxylase small subunit): enables, ISS
- hpdB (4-hydroxyphenylacetate decarboxylase glycyl radical subunit): enables, ISS

ATP binding (molecular function, GO:0005524)
- spoIVA (Stage IV sporulation protein A): enables, ISS

ATP hydrolysis activity (molecular function, GO:0016887)
- spoIVA: enables, ISS

DNA-binding transcription repressor activity (molecular function, GO:0001217)
- codY (Global transcriptional regulator CodY): enables, IPI with RefSeq:NC_009089.1 PMID:17725558; enables, IPI with RefSeq:NC_009089.1 PMID:20709897

L-lysine 2,3-aminomutase activity (molecular function, GO:0050066)
- eam (Glutamate 2,3-aminomutase): NOT enables, IDA PMID:17222594

acetate kinase activity (molecular function, GO:0008776)
- eutQ (Acetate kinase EutQ): enables, ISS

acetyl-CoA C-acetyltransferase activity (molecular function, GO:0003985)
- thlA (Acetyl-CoA acetyltransferase): enables, ISS

acyltransferase activity, transferring groups other than amino-acyl groups (molecular function, GO:0016747)
- CD630_12110 (Acetyltransferase CD1211): enables, IDA PMID:23184347

aminopeptidase activity (molecular function, GO:0004177)
- pip (Proline iminopeptidase): enables, ISS

glycyl-radical enzyme activating activity (molecular function, GO:0043364)
- hpdA (4-hydroxyphenylacetate decarboxylase activating enzyme): enables, ISS

identical protein binding (molecular function, GO:0042802)
- slpA (Low molecular weight S layer protein N-terminal domain-containing protein): enables, IPI with UniProtKB:Q183M8 PMID:19183279

intramolecular aminotransferase activity (molecular function, GO:0016869)
- eam: enables, IDA PMID:17222594

iron-sulfur cluster binding (molecular function, GO:0051536)
- eam: enables, IDA PMID:17222594

peptidoglycan N-acetylglucosaminidase activity (molecular function, GO:0061784)
- acd (Mannosyl-glycoprotein endo-beta-N-acetylglucosamidase): enables, IDA PMID:16000724

peptidoglycan lytic transglycosylase activity (molecular function, GO:0008933)
- sleC (Peptidoglycan binding-like domain-containing protein): enables, IDA PMID:24140647

protein binding (molecular function, GO:0005515)
- spoIVA: enables, IPI with UniProtKB:Q181G7 PMID:23292781
- sipL (LysM domain-containing protein): enables, IPI with UniProtKB:Q182W3 PMID:23292781

pyridoxal phosphate binding (molecular function, GO:0030170)
- eam: enables, IDA PMID:17222594

transcription cis-regulatory region binding (molecular function, GO:0000976)
- codY: enables, IPI with RefSeq:NC_009089.1 PMID:17725558; enables, IPI with RefSeq:NC_009089.1 PMID:20709897

3,4-dihydroxybenzoate biosynthetic process (biological process, GO:0046279)
- aroD: involved in, IDA PMID:21087925

bacterial-type flagellum-dependent swarming motility (biological process, GO:0071978)
- FlbD (Flagellar protein FlbD): involved in, ISA PMID:29061663

endospore formation (biological process, GO:0034301)
- spoIVA: involved in, IMP PMID:23292781

negative regulation of DNA-templated transcription (biological process, GO:0045892)
- codY: involved in, EXP PMID:17725558; involved in, EXP PMID:20709897
- ccpA (Transcriptional regulator, LacI family): involved in, EXP PMID:22989714

positive regulation of DNA-templated transcription (biological process, GO:0045893)
- ccpA: involved in, EXP PMID:22989714

sporulation resulting in formation of a cellular spore (biological process, GO:0030435)
- spoIVA: involved in, IMP PMID:23292781

bacterial microcompartment (cellular component, GO:0031469)
- pduL (Phosphate propanoyltransferase): located in, ISS

cytoplasm (cellular component, GO:0005737)
- thlA: located in, ISS
- spoIVA: located in, ISS

endospore-forming forespore (cellular component, GO:0042601)
- spoIVA: located in, IMP PMID:23292781

extracellular region (cellular component, GO:0005576)
- zmp1 (Pro-Pro endopeptidase): located in, EXP PMID:26522134; located in, EXP PMID:24623589

protein-DNA complex (cellular component, GO:0032993)
- codY: part of, IPI with RefSeq:NC_009089.1 PMID:17725558; part of, IPI with RefSeq:NC_009089.1 PMID:20709897

spore wall (cellular component, GO:0031160)
- spoIVA: located in, IMP PMID:23292781
